# RNA localization to chromatin

Organism: Homo sapiens
Source: Gene Ontology annotations
Aspect: biological process
Evidence codes: IEA electronic annotation; ISS sequence or structural similarity

A process in which RNA is transported to and maintained in a part of a chromosome that is organized into chromatin.

Genes annotated directly (1):
- HNRNPU (heterogeneous nuclear ribonucleoprotein U): involved in, ISS; IEA

Identifier: GO:1990280
Synonyms: RNA localisation to chromatin
Parent terms: is a RNA localization
